# PD134449

Organism: Homo sapiens
Source: Probes & Drugs

Targets (4):
- CYP2C19 (cytochrome P450 family 2 subfamily C member 19): biochemical pActivity 5.96
- CYP2C9 (cytochrome P450 family 2 subfamily C member 9): biochemical pActivity 5.4
- CYP3A4 (cytochrome P450 family 3 subfamily A member 4): biochemical pActivity 5.57
- FGFR3 (fibroblast growth factor receptor 3): biochemical pActivity 8.15
